# T cell signaling and costimulation (M44)

Organism: Homo sapiens
Source: Blood transcription modules (Li and others, 2014)

Genes (10):
ARHGDIB, CD37, FYN, IFI30, IL23A, IL7R, LCK, LCP1, MAPK14, TCF7
